regulation of membrane depolarization
Homo sapiens, Harmonizome dataset GO Biological Process Annotations 2015

Any process that modulates the rate, frequency or extent of membrane depolarization. Membrane depolarization is the process in which membrane potential changes in the depolarizing direction from the resting potential, usually from negative to positive. (Gene Ontology, GO_0003254)

Link: http://amigo.geneontology.org/amigo/term/GO:0003254
Set type: biological process

Genes (36):
- RACK1 (receptor for activated C kinase 1)
- GCLC (glutamate-cysteine ligase catalytic subunit)
- GCLM (glutamate-cysteine ligase modifier subunit)
- SCN2B (sodium voltage-gated channel beta subunit 2)
- SCN3B (sodium voltage-gated channel beta subunit 3)
- NEDD4L (NEDD4 like E3 ubiquitin protein ligase)
- CCK (cholecystokinin)
- SCN5A (sodium voltage-gated channel alpha subunit 5)
- GPD1L (glycerol-3-phosphate dehydrogenase 1 like)
- GJA1 (gap junction protein alpha 1)
- HCN4 (hyperpolarization activated cyclic nucleotide gated potassium channel 4)
- HSH2D (hematopoietic SH2 domain containing)
- CAV3 (caveolin 3)
- SCN1B (sodium voltage-gated channel beta subunit 1)
- SMAD7 (SMAD family member 7)
- MYOC (myocilin)
- BCL2 (BCL2 apoptosis regulator)
- IFI6 (interferon alpha inducible protein 6)
- SRC (SRC proto-oncogene, non-receptor tyrosine kinase)
- CAMK2D (calcium/calmodulin dependent protein kinase II delta)
- OGA (O-GlcNAcase)
- RANGRF (RAN guanine nucleotide release factor)
- GJA5 (gap junction protein alpha 5)
- P2RX7 (purinergic receptor P2X 7)
- ALOX12 (arachidonate 12-lipoxygenase, 12S type)
- LRRK2 (leucine rich repeat kinase 2)
- CACNA1G (calcium voltage-gated channel subunit alpha1 G)
- PPP2R3C (protein phosphatase 2 regulatory subunit B''gamma)
- FHL1 (four and a half LIM domains 1)
- MLLT11 (MLLT11 transcription factor 7 cofactor)
- TSPO (translocator protein)
- PTPN3 (protein tyrosine phosphatase non-receptor type 3)
- FGF12 (fibroblast growth factor 12)
- NPFF (neuropeptide FF-amide peptide precursor)
- SCN10A (sodium voltage-gated channel alpha subunit 10)
- ANK3 (ankyrin 3)
